OMIM Gene-Disease Associations
Organism: Homo sapiens
Source: Harmonizome
Disease- or phenotype-causing gene mutations for heritable human diseases or phenotypes curated from biomedical publications

PITPNM3 (cone-rod dystrophy 5; A retinal degeneration that is an inherited progressive disease that causes deterioration of the cone and rod photoreceptor cells and often results in blindness. (Human Disease Ontology, DOID_0050572))
TRPM4 (progressive familial heart block, type ib)
LHB (?male pseudohermaphroditism due to defective lh)
LBR (greenberg skeletal dysplasia)
DCX (subcortical laminal heteropia, x-linked)
TDRD7 (cataract 36)
HYT4 ({hypertension, essential, susceptibility to, 4})
STQTL4 ({stature qtl 4})
BMIQ6 ([body mass index qtl6])
CRADD (mental retardation, autosomal recessive 34)
PKD1 (polycystic kidney disease, adult type i)
FGFR2 (scaphocephaly, maxillary retrusion, and mental retardation)
IKBKG (incontinentia pigmenti, type ii)
BCC4 ({basal cell carcinoma, susceptibility to, 4})
DNASE1, FCGR2B, TREX1 ({systemic lupus erythematosus, susceptibility to})
CCL5 ({hiv-1 disease, delayed progression of})
ADIPQTL5 ({adiponectin, serum level of, qtl5])
PEX1 (peroxisome biogenesis disorder 1a (zellweger))
ABCA12 (ichthyosis, autosomal recessive 4b (harlequin))
RET (multiple endocrine neoplasia iia)
SLC4A1 ([blood group, waldner])
TP53 ({basal cell carcinoma 7})
TSHZ1 (aural atresia, congenital)
CX3CR1 ({macular degeneration, age-related, 12})
CST3 (macular degeneration, age-related, 11)
ADH1B, ADH1C ({alcohol dependence, protection against})
MOGS (congenital disorder of glycosylation, type iib)
CASP12 ({sepsis, susceptibility to})
SLC25A4 (mitochondrial dna depletion syndrome 12 (cardiomyopathic type))
STQTL14 ({stature qtl 14})
